Organism: Homo sapiens
Source: Harmonizome dataset GO Biological Process Annotations
Set type: biological process
Association: gene-biological process associations from curated gene annotations
Measurement: association by literature curation

Genes (11):
OPRM1 DRD5 DRD3 GNAL HRH2 DRD1 GNAS ADCY5 GNG2 GNB1 NHERF1

Gene set: adenylate cyclase-activating dopamine receptor signaling pathway
The series of molecular signals generated as a consequence of a dopamine receptor binding to its physiological ligand, where the pathway proceeds with activation of adenylyl cyclase and a subsequent increase in the concentration of cyclic AMP (cAMP). (Gene Ontology, GO_0007191)
Link: http://amigo.geneontology.org/amigo/term/GO:0007191
